Compounds and their targets, DrugCentral
Organism: Influenza A virus (strain A/Udorn/307/1972 H3N2)

amantadine: Matrix protein 2 (M; inhibitor; mechanism of action; pIC50 4.8; ion channel)
rimantadine: Matrix protein 2 (M; inhibitor; mechanism of action; ion channel)
